Organism: Rattus norvegicus
Source: Gene Ontology annotations
Aspect: biological process
Evidence codes: IEP expression pattern

Genes annotated directly (2):
- Cyp19a1 (cytochrome P450, family 19, subfamily a, polypeptide 1): involved in, IEP PMID:20451883
- Cyp2r1 (cytochrome P450, family 2, subfamily r, polypeptide 1): involved in, IEP PMID:16806633

GO term: response to cesium ion
Any process that results in a change in state or activity of a cell or an organism (in terms of movement, secretion, enzyme production, gene expression, etc.) as a result of a cesium stimulus.
Identifier: GO:0010164
Synonyms: response to cesium
Parent terms: is a response to metal ion
